Gene list: FANCD2
Species: Homo sapiens
Database: Harmonizome dataset Pathway Commons Protein-Protein Interactions
Description: Fanconi anemia, complementation group D2. The Fanconi anemia complementation group (FANC) currently includes FANCA, FANCB, FANCC, FANCD1 (also called BRCA2), FANCD2, FANCE, FANCF, FANCG, FANCI, FANCJ (also called BRIP1), FANCL, FANCM and FANCN (also called PALB2). The previously defined group FANCH is the same as FANCA. Fanconi anemia is a genetically heterogeneous recessive disorder characterized by cytogenetic instability, hypersensitivity to DNA crosslinking agents, increased chromosomal breakage, and defective DNA repair. The members of the Fanconi anemia complementation group do not share sequence similarity; they are related by their assembly into a common nuclear protein complex. This gene encodes the protein for complementation group D2. This protein is monoubiquinated in response to DNA damage, resulting in its localization to nuclear foci with other proteins (BRCA1 AND BRCA2) involved in homology-directed DNA repair. Alternative splicing results in two transcript variants encoding different isoforms. [provided by RefSeq, Jul 2008] (NCBI Entrez Gene Database, 2177)
Link: http://www.ncbi.nlm.nih.gov/gene/2177
Set type: interacting protein
Association: protein-protein associations from low-throughput or high-throughput protein-protein interaction data
Measurement: association by data aggregation

Genes (1204):
AASS, ABCB7, ABCF1, ABCF3, ABHD12, ACACA, ACOT8, ACSL1, ACSL3, ACSL4, ACSS2, ACTA2, ACTB, ACTG1, ACTL6A, ACTN1, ACTR1A, ACTR2, ADNP, AFG2A, AFG3L2, AGPS, AGR2, AHNAK, AIFM1,
AIMP1, AKAP8, AKAP8L, ALDH18A1, ALDH1B1, ALDH3A2, ALG1, ALYREF, ANAPC1, ANAPC2, ANAPC7, ANLN, ANPEP, ANXA11, ANXA2, ANXA7, AP1B1, AP3S1, APMAP, ARCN1, ARF1, ARF4, ARFGEF1, ARFGEF2, ARFIP1,
ARGLU1, ARHGAP1, ARHGDIB, ARHGEF1, ARHGEF2, ARID1A, ARL1, ARL8A, ARL8B, ARRB1, ASAH1, ASPH, ASS1, ATAD3A, ATAD3B, ATM, ATP1A1, ATP1B3, ATP2A2, ATP2B4, ATP5F1A, ATP5F1B, ATP5F1C, ATP5F1D, ATP5MF,
ATP5MG, ATP5MK, ATP5PB, ATP5PD, ATP5PF, ATP5PO, ATP6V1B2, ATP6V1H, ATR, ATRIP, ATXN10, ATXN2L, AUP1, AURKB, B3GNT1, BABAM2, BAG2, BAG6, BARD1, BAX, BAZ1A, BCAP31, BCAS2, BCLAF1, BCR,
BID, BLM, BPNT1, BRCA1, BRCA2, BRD2, BRD4, BRD7, BRD8, BSG, BTAF1, BUB1, BUB1B, BUB3, BZW1, BZW2, C11orf58, C1QBP, C3, CAD, CALM1, CAND1, CANX, CAPG, CAPRIN1,
CAPZA1, CAPZA2, CAPZB, CARD10, CASP3, CBS, CCDC124, CCDC22, CCDC47, CCDC85C, CCN1, CCNB1, CCNC, CCT2, CCT3, CCT4, CCT5, CCT6A, CCT7, CCT8, CD9, CDC16, CDC20, CDC23, CDC27,
CDC5L, CDC73, CDIPT, CDK1, CDK12, CDK19, CDK20, CDK9, CDKN2AIP, CEBPD, CEPT1, CERS1, CES2, CFL1, CHCHD3, CHCHD6, CHD1L, CHD4, CHD8, CHEK1, CHERP, CHP1, CHTF18, CIP2A, CKAP5,
CLASP1, CLCC1, CLINT1, CLPB, CLPP, CLPTM1, CLPX, CLTA, CLTC, CLTCL1, CNOT1, CNOT10, CNOT12, CNOT3, COASY, COG1, COG4, COG6, COMT, COPA, COPB1, COPB2, COPG1, COPG2, COPS2,
COPS3, COPS4, COPS5, COPS6, COPS7A, COPS7B, COPS8, COPZ1, COX17, COX4I1, COX5A, COX6C, COXFA4, CPSF2, CPSF3, CPSF7, CPT2, CSE1L, CSTF1, CSTF3, CTNNA1, CTNND1, CUL1, CUL2, CUL3,
CUL4A, CWC15, CYB5B, CYB5R3, CYFIP1, CYP51A1, DAD1, DCLRE1B, DCP2, DCTN2, DDB1, DDOST, DDX1, DDX17, DDX19A, DDX19B, DDX20, DDX39A, DDX39B, DDX3X, DDX41, DDX42, DDX47, DDX5, DDX52,
DDX6, DEPDC7, DHCR7, DHRS7, DHRS7B, DHX15, DIAPH1, DIDO1, DIMT1, DMAP1, DNAAF5, DNAJA1, DNAJA2, DNAJA3, DNAJA4, DNAJB12, DNAJB6, DNAJC11, DNAJC7, DNM1, DNM1L, DNM2, DOCK5, DOCK8, DPM1,
DRG1, DSP, DSTN, DTYMK, DYNC1H1, DYNC1I2, DYNC1LI1, DYNC1LI2, ECPAS, ECT2, EDC4, EEF1A1, EEF1B2, EEF1G, EEF2, EFHD2, EFTUD2, EHD1, EHD4, EHMT1, EIF2B4, EIF2D, EIF2S1, EIF2S3, EIF3B,
EIF3E, EIF3G, EIF3I, EIF4A1, EIF4A2, EIF4A3, EIF4ENIF1, EIF4G2, EIF5B, ELAVL1, ELF2, ELMO1, ELOB, ELOC, ELP1, EMD, ENAH, ENO1, EP400, EPB41L2, EPB41L3, EPHX1, EPPK1, EPRS1, EPS8L2,
ERAL1, ERC1, ERCC1, ERCC3, ERCC6L, ERLIN2, ESYT1, ESYT2, ETF1, ETFA, ETV6, EWSR1, EXOC2, EXOC4, EXOC5, EXOC7, EXOSC10, EZR, FAAP100, FAAP20, FAAP24, FAF1, FAF2, FAM162A, FAM186B,
FAN1, FANCA, FANCB, FANCC, FANCE, FANCF, FANCG, FANCI, FANCL, FANCM, FAR1, FASN, FBL, FBXW7, FBXW8, FDFT1, FEN1, FERMT1, FHOD1, FIG4, FKBP8, FLNA, FLNB, FLNC, FNTB,
FOXO3, FSCN1, FUBP1, FUS, G6PD, GANAB, GAPDH, GATAD2A, GCDH, GCN1, GDI1, GDPD1, GEMIN4, GEMIN6, GID8, GIGYF1, GLMN, GLUD1, GMPS, GNAS, GNB3, GNE, GNPAT, GOLGA2, GOLGB1,
GPA33, GPAT4, GPN1, GPS2, GSDME, GTF2I, GTF3C1, GTF3C2, GTF3C3, GTF3C4, GTF3C5, GTPBP1, GULP1, H2AX, H2BC13, HACD3, HACL2, HADHA, HADHB, HASPIN, HAUS7, HAX1, HBS1L, HDAC1, HDAC2,
HDLBP, HEATR1, HECTD1, HELLS, HELQ, HES1, HIC2, HIGD1A, HIP1R, HIRA, HLA-C, HLTF, HM13, HMGB1, HNRNPA0, HNRNPA2B1, HNRNPC, HNRNPD, HNRNPDL, HNRNPF, HNRNPH1, HNRNPK, HNRNPM, HNRNPU, HSD17B12,
HSP90AA1, HSP90AB1, HSP90B1, HSPA12A, HSPA1B, HSPA5, HSPA6, HSPA8, HSPB1, HSPBP1, HSPD1, HSPH1, HUS1, HUWE1, IARS1, IDH3A, IDH3B, IDH3G, IGF2BP1, IGF2BP2, ILF2, ILF3, IMMT, IMPDH2, INTS1,
INTS3, INTS6, INTS8, IPO13, IPO4, IPO5, IPO7, IPO8, IPO9, IQGAP1, IQGAP2, IQGAP3, IRAK1, IRF2BPL, IRS4, ITPK1, KANSL1, KAT5, KDM1A, KHDRBS1, KIF11, KIF21A, KIF2C, KIF4A, KIF5B,
KLC4, KLHDC2, KNL1, KNTC1, KPNA2, KPNA4, KPNB1, KRTCAP2, LAMP1, LAP3, LAS1L, LASP1, LDHA, LENG9, LETM1, LGALS4, LIMS1, LMAN1, LMAN2, LMBR1, LMNA, LMO7, LONP1, LPCAT1, LRPPRC,
LRRC1, LRRC40, LRRC59, LRWD1, LTN1, LYPLAL1, M6PR, MACF1, MAD1L1, MAD2L1, MAGEE2, MAIP1, MAP2K4, MAP2K7, MAP7, MAPK3, MAPK8, MAPKAP1, MARK2, MARS1, MATR3, MAX, MCM7, MDC1, MDN1,
MED12, MED12L, MED13, MED13L, MED14, MED15, MED16, MED17, MED20, MED23, MED24, MED25, MED26, MED27, MED29, MED4, MED8, MED9, MELK, MEN1, MINPP1, MLF2, MLH1, MLLT11, MMS19,
MOGS, MON2, MPP2, MRE11, MROH1, MRPS22, MRPS34, MSH2, MSH3, MSH6, MSN, MTA2, MTA3, MTDH, MTREX, MTX1, MVB12A, MVP, MX1, MYBBP1A, MYC, MYH11, MYH14, MYH9, MYL12B,
MYL6, MYL6B, MYO15B, MYO1B, MYO1C, MYO1E, MYO1F, MYO5C, MYO6, MYO9A, MYO9B, NACC1, NADSYN1, NAP1L1, NAT10, NBN, NCAPD2, NCAPH, NCKAP1, NCLN, NCOR1, NDC80, NDUFA13, NDUFA5, NDUFA8,
NDUFAF3, NDUFAF4, NDUFS1, NDUFS2, NDUFS3, NDUFS7, NEDD4, NEK9, NELFB, NF1, NFKB2, NIBAN2, NIPBL, NIPSNAP1, NLRX1, NME2, NOMO1, NOMO3, NONO, NOP56, NOP58, NPM1, NRG1, NSDHL, NSF,
NSUN5, NTPCR, NUCLEOLIN, NUDC, NUDT21, NUF2, NUP107, NUP133, NUP153, NUP155, NUP205, NUP210, NUP93, OAT, OLA1, ORC2, ORC3, OSBP, OSBPL8, OXSR1, P4HA1, PABPC1, PAICS, PAK4, PARP1,
PARVA, PARVB, PCBP1, PCBP2, PCNA, PCNT, PCYOX1, PDCD6, PDIA3, PDLIM7, PDS5B, PDXK, PELO, PFKFB2, PFKL, PFKM, PFKP, PGAM5, PGRMC1, PGRMC2, PHB1, PHB2, PHGDH, PICALM, PIKFYVE,
PIP4K2C, PKM, PKN2, PLA2G4A, PLCD3, PLEC, PLEK2, PLIN3, PLK1, PLOD3, PLRG1, PLS1, PMS1, PMS2, PNKD, PNN, POLD1, POLDIP2, POLE, POLH, POLN, POLR1C, POLR2A, POLR2B, POLR2H,
POLR3D, POLR3E, PPFIA1, PPIA, PPIB, PPM1D, PPP1CA, PPP2CB, PPP2R1A, PPP2R1B, PPP2R5C, PPP6C, PPT1, PRCC, PRDX1, PRKAR2A, PRKCA, PRKDC, PRP4K, PRPF19, PRPF3, PRPF6, PRPF8, PRPS2, PSMA1,
PSMA2, PSMA3, PSMA4, PSMA5, PSMA7, PSMB1, PSMB2, PSMB3, PSMB4, PSMB5, PSMC1, PSMC2, PSMC3, PSMC4, PSMC5, PSMC6, PSMD1, PSMD11, PSMD12, PSMD13, PSMD2, PSMD3, PSMD4, PSMD6, PSME4,
PSTPIP2, PTBP1, PTBP2, PTBP3, PTER, PTGES2, PTOV1, PTPN1, PTPN14, PTRH2, PUM1, PYCR2, PYGB, RAB10, RAB11A, RAB11B, RAB14, RAB1B, RAB21, RAB2A, RAB4A, RAB5B, RAB5C, RAB6A, RAB7A,
RAB8A, RAC1, RAC2, RACGAP1, RACK1, RAD1, RAD17, RAD18, RAD23A, RAD23B, RAD50, RAD51, RAD51B, RAD51C, RAD51D, RAD9A, RAF1, RAI14, RALY, RAN, RANBP1, RANBP2, RANBP9, RANGAP1, RAVER1,
RBBP4, RBBP5, RBBP7, RBM17, RBM39, RBM4, RBM45, RBM7, RBMX, RCC2, RCN2, RCOR1, RDH11, RDH13, RFC2, RFC3, RFC4, RFC5, RFT1, RFX1, RFX5, RIF1, RNF130, RNF17, RNF32-DT,
RNGTT, RNH1, ROCK2, RPA1, RPA2, RPL12, RPL13, RPL14, RPL15, RPL17, RPL18, RPL19, RPL21, RPL22, RPL23, RPL23A, RPL24, RPL26, RPL27, RPL29, RPL3, RPL31, RPL35, RPL36, RPL4,
RPL5, RPL6, RPL7, RPL8, RPLP0, RPLP1, RPLP2, RPN1, RPN2, RPP30, RPS13, RPS14, RPS27, RPS27A, RPS28, RPS3A, RPS4X, RPS6, RPS6KA4, RPS6KB2, RPSA, RSU1, RTCB, RTN4, RUVBL1,
RUVBL2, RXRB, SACM1L, SARS1, SART1, SCAF8, SCAMP3, SCCPDH, SCFD1, SCO2, SCP2, SCRIB, SCYL2, SDF4, SDHA, SEC22B, SEC23A, SEC24C, SEC61A1, SEC61B, SEH1L, SENP3, SEPTIN2, SEPTIN7, SEPTIN9,
SERBP1, SERPINB1, SERPINB6, SET, SETX, SF3A1, SF3A2, SF3A3, SF3B1, SF3B2, SF3B3, SFI1, SFPQ, SFXN1, SGTA, SHC1, SHOC2, SHROOM3, SIN3A, SKP1, SLC16A1, SLC1A5, SLC25A1, SLC25A10, SLC25A11,
SLC25A12, SLC25A13, SLC25A18, SLC25A3, SLC25A4, SLC25A5, SLC25A6, SLC37A4, SLC3A2, SLC7A5, SLIT2, SMARCA5, SMARCAD1, SMARCB1, SMARCC1, SMARCC2, SMARCD1, SMARCE1, SMC1A, SMC2, SMC3, SMC4, SMCHD1, SMG1, SMN2,
SNAPC4, SNRNP200, SNRNP40, SNRNP70, SNRPA, SNRPA1, SNRPD1, SNRPD3, SNRPE, SNRPF, SNW1, SNX12, SNX2, SPAG5, SPEN, SPTAN1, SPTBN1, SPTLC1, SPTLC2, SQOR, SQSTM1, SREK1, SRP14, SRP54, SRP68,
SRP72, SRPRB, SRRM1, SRSF1, SRSF2, SRSF4, SRSF7, SSR1, SSR3, SSR4, SSUH2, ST13, ST13P4, STAB1, STAG2, STARD10, STAT1, STAT2, STAT3, STIP1, STK24, STOML2, STRN3, STT3A, STT3B,
STUB1, SUCLA2, SUCLG1, SUGT1, SUMO1, SUMO2, SUPT16H, SV2A, SYMPK, SYNGR1, SYNJ2BP, TAF15, TAF5L, TAGLN2, TALDO1, TANC2, TARDBP, TARS2, TBC1D15, TBCD, TBL1XR1, TCP1, TECR, TERF1, TFRC,
THAP1, THRAP3, TIAL1, TIMM10, TIMM23, TIMM50, TKFC, TLN1, TLN2, TM9SF2, TM9SF4, TMED10, TMED2, TMED9, TMEM109, TMEM161A, TMEM205, TMEM33, TMOD3, TMPO, TMX1, TNFAIP2, TNFRSF1A, TNFRSF1B, TNKS,
TNPO1, TNPO2, TNPO3, TNS2, TOMM22, TOMM70, TOP1, TOP2A, TOPBP1, TOR1AIP1, TP53BP1, TP53I3, TPM3, TPR, TPT1, TPX2, TRAF6, TRAFD1, TRAP1, TRIM21, TRIM26, TRIM28, TRIP13, TRMT1L, TRRAP,
TRUB1, TSG101, TTC1, TTC27, TTC39B, TTI1, TUBA1B, TUBA1C, TUBA4A, TUBB, TUBB2A, TUBB3, TUBB4A, TUBB4B, TUBB6, TUBG1, TUBGCP2, TUBGCP3, TUBGCP4, TUFM, TWF1, TXN, U2AF1, U2AF2, U2SURP,
UBA1, UBA5, UBA52, UBB, UBC, UBE2C, UBE2M, UBE2N, UBE2O, UBE2S, UBE2T, UBE3C, UBL4A, UBN1, UBQLN1, UBR2, UBR5, UBXN1, UCHL5, UFL1, UMPS, UNC45A, UPF1, UPF2, UQCRC1,
UQCRC2, USO1, USP1, USP10, USP24, USP39, USP7, VAC14, VAMP3, VAPA, VAT1, VCP, VDAC1, VDAC2, VIM, VPS33A, VPS33B, VPS35, VPS36, VPS51, VSNL1, WDR11, WDR18, WDR33, WDR48,
WDR77, WRNIP1, XPO1, XPO5, XPO7, XPOT, XRCC2, XRCC5, XRCC6, XRN1, XRN2, YBX1, YEATS4, YLPM1, YME1L1, YWHAB, YWHAE, YWHAG, YWHAQ, YWHAZ, ZBTB32, ZBTB7C, ZC3HC1, ZMPSTE24, ZNF121,
ZNF281, ZNF638, ZNG1F, ZW10
